# Lung V2 (HLCA)-ann Level 4-Basal Resting

Organism: Homo sapiens
Source: Enrichr library Azimuth 2023
Set type: marker genes of a cell type
Resource: https://azimuth.hubmapconsortium.org/

Genes (9):
BCAM, IGFBP2, KRT15, KRT17, KRT19, KRT5, LAMB3, PERP, S100A2
